Organism: Canis lupus familiaris
Source: Gene Ontology annotations
Aspect: biological process
Evidence codes: IBA biological aspect of ancestor; IEA electronic annotation

Genes annotated directly (4):
- BECN1 (beclin 1): involved in, IEA
- BECN2 (beclin 2): involved in, IBA; IEA
- CHMP7 (charged multivesicular body protein 7): involved in, IEA
- PIK3R4 (phosphoinositide-3-kinase regulatory subunit 4): involved in, IEA; IBA

Genes annotated directly: involved in, IBA (4):
- CHMP1A (charged multivesicular body protein 1A)
- CHMP2A (charged multivesicular body protein 2A)
- CHMP2B (charged multivesicular body protein 2B)
- CHMP3 (charged multivesicular body protein 3)

Further genes annotated to more specific terms (14):
PTPN23, VPS25, SNF8, CHMP4A, VPS28, CHMP5, STAM, VTA1, LEPROT, CHMP4B, LEPROTL1, VPS36, CHMP4C, A0A8I3S365

GO term: late endosome to vacuole transport
The directed movement of substances from late endosomes to the vacuole. In yeast, after transport to the prevacuolar compartment, endocytic content is delivered to the late endosome and on to the vacuole. This pathway is analogous to endosome to lysosome transport.
Identifier: GO:0045324
Parent terms: is a vacuolar transport; is a vesicle-mediated transport
Child terms with annotated genes: late endosome to vacuole transport via multivesicular body sorting pathway (15)
